Compounds and their targets, Probes & Drugs
Organism: Homo sapiens
Each line gives the genes, then the name.

KDR (biochemical pActivity 6.16); MAPT (biochemical pActivity 4.95) -> AG 1498
KDR (biochemical pActivity 6.17); ABL1 (inhibitor; drug target); SRC (biochemical pActivity 8.0; cellular pActivity 8.0) -> AZM 475271
KDR (biochemical pActivity 6.17); SRC (cellular pActivity 7.22) -> PD081245
KDR (biochemical pActivity 6.19); PDGFRB (biochemical pActivity 7.31) -> PD134529
KDR (biochemical pActivity 6.2) -> PD230393
KDR (biochemical pActivity 6.24); SRC (biochemical pActivity 8.15; cellular pActivity 7.16) -> PD081821
KDR (biochemical pActivity 6.27); BRAF (biochemical pActivity 8.1) -> PD084517
KDR (biochemical pActivity 6.3); FLT1 (cellular pActivity 5.78); FLT4 (cellular pActivity 5.78) -> PD178565
KDR (biochemical pActivity 6.32); EGFR (biochemical pActivity 8.44) -> PD080676
KDR (biochemical pActivity 6.34) -> SKLB610
KDR (biochemical pActivity 6.34); ALK (biochemical pActivity 8.57); KIT (biochemical pActivity 5.62) -> PD081049
KDR (biochemical pActivity 6.41); ATM (biochemical pActivity 4.92); SYK (biochemical pActivity 7.85) -> PD085040
KDR (biochemical pActivity 6.43); FLT1 (biochemical pActivity 6.46); FLT3 (biochemical pActivity 7.57) -> PD081115
KDR (biochemical pActivity 6.45) -> PD182681
KDR (biochemical pActivity 6.57) -> PD181870
KDR (biochemical pActivity 6.65; cellular pActivity 6.65); FLT1 (cellular pActivity 6.21); FLT4 (cellular pActivity 6.21) -> PD181141
KDR (biochemical pActivity 6.68) -> PD120943
KDR (biochemical pActivity 6.72) -> IM-023911
KDR (biochemical pActivity 6.83); CDK1 (biochemical pActivity 5.56) -> PD007928
KDR (biochemical pActivity 6.87) -> PD242256
KDR (biochemical pActivity 6.9) -> PD180960
KDR (biochemical pActivity 6.9); AMPC (biochemical pActivity 4.3); GAA (biochemical pActivity 5.2) -> PD217680
KDR (biochemical pActivity 6.94); MAPK14 (biochemical pActivity 7.35); KIT (biochemical pActivity 8.7) -> PD081093
KDR (biochemical pActivity 6.95) -> PD226003
KDR (biochemical pActivity 6.95; cellular pActivity 6.95) -> PD182405
KDR (biochemical pActivity 6.96); DDR1 (biochemical pActivity 7.5); RET (biochemical pActivity 9.4; cellular pActivity 7.96) -> GSK3179106
KDR (biochemical pActivity 6.98); FGFR1 (biochemical pActivity 8.19) -> PD134576
KDR (biochemical pActivity 7.02); PLK1 (biochemical pActivity 4.33); INSR (biochemical pActivity 4.0) -> PD081161
KDR (biochemical pActivity 7.04); FGFR1 (biochemical pActivity 8.28) -> PD134581
KDR (biochemical pActivity 7.05) -> PD081337
KDR (biochemical pActivity 7.05); FGFR1 (biochemical pActivity 8.52) -> PD134578
KDR (biochemical pActivity 7.07); ESR1 (cellular pActivity 5.79) -> PD134373
KDR (biochemical pActivity 7.1) -> PD080827
KDR (biochemical pActivity 7.1); CSF1R (biochemical pActivity 7.34); FGFR1 (biochemical pActivity 8.92; cellular pActivity 8.92) -> PD134582
KDR (biochemical pActivity 7.11) -> IM-094261
KDR (biochemical pActivity 7.15) -> SU5408
KDR (biochemical pActivity 7.16); SYK (inhibitor; biochemical pActivity 7.77; drug target) -> FOSTAMATINIB DISODIUM
KDR (biochemical pActivity 7.17; cellular pActivity 5.34); FLT3 (biochemical pActivity 6.54; cellular pActivity 4.74); FLT4 (biochemical pActivity 8.92; cellular pActivity 7.23) -> SAR131675
KDR (biochemical pActivity 7.2); FGFR1 (biochemical pActivity 8.96) -> PD134579
KDR (biochemical pActivity 7.21); TEK (biochemical pActivity 7.77) -> PD004630
